PMC10885964__F2
Homo sapiens, Harmonizome dataset PFOCR Pathway Figure Associations 2024

Advancements in Genetic Marker Exploration for Livestock Vertebral Traits with a Focus on China (Pathway Figure Optical Character Recognition, )

Study: PMC10885964
Link: https://pfocr.wikipathways.org/figures/PMC10885964__F2.html
Set type: pathway
Association: protein-pathway associations extracted from figures in published literature
Measurement: association by literature curation

Genes (32):
FMOD THSD4 SIN3A SMAD6 SKI BMP4 NEO1 PITX2 DAXX BAMBI IGSF1 SMAD2 THBS1 SMAD4 TF HFE RHOA IFNG BMP2 RBX1 SMAD3 SMAD7 SMAD1 EMP3 HDAC1
E2F4 HJV HDAC2 TFR2 SKP1 FST NODAL
